Organism: Danio rerio
Source: FishEnrichr library Phenotype GeneRIF Predicted zscore
Set type: genes predicted for the term from their co-expression with genes already linked to it

Genes (71):
cyp19a1a, tafazzin, kif5aa, ifng1r, aicda, pth1b, paqr7b, ndr2, fgf1a, adarb1a, msi2b, zic2a, adora2aa, mapk8b, drgx, draxina, spon1b, sema6a, mtf1, slit1a, sox17, kctd12.1, kcnip3b, neurog3, per2,
ghsra, atp6ap2, zic3, gcgrb, npas4l, dner, avpr1ab, pax3b, rxfp1, tnni1a, spred2b, gpr151, pcdh15a, plxna3, asic2, cxcl11.8, hdac9b, plekha7a, npas4a, reep6, nsmfb, foxo6a, celf2, slit2, fosab,
fgf5, nr5a1a, stmn4, pcdh17, cxcr2, pth4, hsp70.3, sim1a, hcrt, tcf7l2, mab21l2, cyp21a2, elovl4a, gdnfa, fgf23, nr4a3, olfm1b, mul2, hsp90aa1.2, nsfa, p2rx3a

Gene set: cAMP biosynthetic process
